Organism: Homo sapiens
Source: Enrichr library PFOCR Pathways 2023
Set type: genes read from a pathway figure of a published paper
Resource: https://pfocr.wikipathways.org/

Genes (11):
MTOR IL6R EGF TGFA FLT3 MMP9 EPOR JAK2 PIM1 MCL1 EGFR

Gene list: PMC7555335 F3
Study: PMC7555335
